Organism: Xenopus laevis
Source: Alliance of Genome Resources disease annotations
Evidence codes: IEA electronic annotation

Associated genes (2):
- atp5f1d.S (ATP synthase F1 subunit delta S homeolog): implicated via orthology, IEA based on ATP5F1D (Hsa)
- atp5f1d.L (ATP synthase F1 subunit delta L homeolog): implicated via orthology, IEA based on ATP5F1D (Hsa)

Disease: mitochondrial complex V (ATP synthase) deficiency nuclear type 5
A mitochondrial complex V (ATP synthase) deficiency that has material basis in homozygous mutation in the ATP5F1D gene on chromosome 19p13.3.
Identifier: DOID:0070463
Synonyms: ATP5F1D-RELATED CONDITION; MC5DN5; MITOCHONDRIAL COMPLEX V (ATP SYNTHASE) DEFICIENCY, ATP5F1D TYPE
Parent terms: is a autosomal recessive disease; is a mitochondrial complex V (ATP synthase) deficiency
